Systemic Inflammatory Response Syndrome
Homo sapiens, DisGeNET, all sources

UMLS: C0242966
Class: Disease or Syndrome

Score 0.1 to 0.3 (5):
- NOS2 (nitric oxide synthase 2)
- TNFRSF1B (TNF receptor superfamily member 1B)
- CRP (C-reactive protein)
- IL6 (interleukin 6)
- TNF (tumor necrosis factor)

Score below 0.1, mostly text-mined (180):
IL10, IL1B, ALB, TLR4, BTBD8, CXCL8, MBL2, RIPK1, HMGB1, TLR2, CD14, CYBB, FCGR1A, HGF, HMOX1, IFNG, LCN2, SERPINE1, CCL2, THBD, MASP2, RIPK3, ADM, ADRB2, AFM,
AGRP, ALDH2, ALPP, BIRC2, KLK3, ARR3, ATHS, BPI, C5AR1, CALCA, CAPN1, CARS1, CASP1, CASR, CD28, CDK9, CHI3L1, CISH, CPN1, CSF2, CXADR, ATN1, EDA, EDN1, ESR1,
F2, F3, FKBP1A, FKBP1AP1, FKBP1AP2, FKBP1AP3, FKBP1AP4, FPR1, GABPA, NR3C1, GRP, GSN, HARS1, CFH, HP, AGFG1, HRG, HSPA1A, HSPA1B, HSPA4, HSP90AA1, DNAJC4, ICAM1, IL1A, IL1RN,
IL4, CXCR1, ITGB1, ITGB2, KCNJ5, LAMC2, LEP, LTA, MC1R, MEFV, MIF, MT-CO1, NFE2L2, NFKB1, NPPB, OTC, PF4, SERPINA1, PIK3CA, PIK3CB, PIK3CD, PIK3CG, PIP, PLG, PPBP,
PPIA, PRKAR1A, PTEN, PTH, PTX3, RRBP1, DDI2, RTN1, SCN10A, SELE, SELL, SELPLG, SRSF5, SLPI, SPG7, SPP1, SST, TCF21, TNFAIP3, TNNI3, UROD, VIP, LAT2, TAM, FCN3,
SERPINB7, NRP1, ARTN, HGS, ZFYVE9, CIRSR, PPP6R2, DCAF1, SPATA2, NR1I3, EDIL3, TRIM13, CXCL13, SH2B2, CCL27, GTF2A1L, STON1, CARD8, SIRT2, ARC, PADI4, CLEC5A, LY96, ATRNL1, C5AR2,
PDLIM3, CD274, IL19, IRAK4, GDE1, TLR9, NAT10, RTN4, STIM2, NOD2, COLEC11, CORO7, ASRGL1, ZBP1, RPAIN, CHRFAM7A, IL33, SPECC1, NLRP3, SLC18B1, STON1-GTF2A1L, ANKRD42, MIR143, MIR15A, MIR191,
MIR23B, CXADRP1, TLX1NB, LOC100505909, MIR4772
